microRNA set: RP11-68L18.1
Species: Homo sapiens
Database: miEAA, NPInter mature

microRNAs (2):
- hsa-miR-485-3p
- hsa-miR-106a-3p
